Organism: Mus musculus
Source: Alliance of Genome Resources disease annotations
Further genes annotated only to more specific terms: 381
Evidence codes: IEA electronic annotation

Associated genes (9):
- Cdkn1a (cyclin dependent kinase inhibitor 1A): marker via orthology, IEA based on Cdkn1a (Rno)
- Calca (calcitonin/calcitonin-related polypeptide, alpha): implicated via orthology, IEA based on Calca (Rno)
- H2-Ab1 (histocompatibility 2, class II antigen A, beta 1): implicated via orthology, IEA based on HLA-DQB1 (Hsa)
- Muc5ac (mucin 5, subtypes A and C, tracheobronchial/gastric): implicated via orthology, IEA based on Muc5ac (Rno)
- Tlr9 (toll-like receptor 9): implicated via orthology, IEA based on TLR9 (Hsa)
- Kcnq1 (potassium voltage-gated channel, subfamily Q, member 1): implicated via orthology, IEA based on Kcnq1 (Rno)
- Pten (phosphatase and tensin homolog): marker via orthology, IEA based on Pten (Rno)
- Fgfr2 (fibroblast growth factor receptor 2): implicated via orthology, IEA based on FGFR2 (Hsa)
- Tff1 (trefoil factor 1): marker via orthology, IEA based on Tff1 (Rno)

Disease: stomach disease
A gastrointestinal system disease that is located in the stomach.
Identifier: DOID:76
Synonyms: gastric disease; gastric diseases; gastropathy; stomach diseases; stomach disorder
Parent terms: is a gastrointestinal system disease
Child terms with annotated genes: autoimmune gastritis (1); Zollinger-Ellison syndrome (3); functional gastric disease (6); gastroparesis (1); hiatus hernia (11); gastric outlet obstruction (2); gastritis (30); Cronkhite-Canada syndrome (29); peptic ulcer disease (73); Stomach Neoplasms (275)
